Organism: Caenorhabditis elegans
Source: WormEnrichr library GO Cellular Component AutoRIF Predicted zscore
Set type: genes predicted for the term from their co-expression with genes already linked to it

Genes (200):
afd-1 agr-1 ajm-1 alg-1 apb-1 apl-1 aqp-2 asd-2 atf-2 atf-6 B0286.1 B0353.1 bed-2 C02B10.3 C05A9.2 C05E11.3 C11E4.6 C16H3.3 C17H11.6 C33D9.6 C34F6.9 C35E7.4 casc-3 cbp-1 cdh-9
cec-1 ced-11 ceh-20 ceh-27 ceh-48 ceh-58 ceh-6 cey-1 chd-7 chts-1 cki-1 col-121 crb-1 cst-1 cutl-28 cwn-2 daf-19 ddr-1 ddr-2 dep-1 dgn-1 dhcr-7 din-1 dip-2 dlg-1
dpy-17 dpy-21 dpy-27 dsh-1 dyf-7 eat-16 ebax-1 efn-2 egl-27 egl-30 egl-46 elt-3 elt-6 epn-1 eva-1 exc-4 F07C6.4 F11D5.1 F14B4.1 F20C5.6 F26F12.3 F33G12.6 F35D2.3 F38B6.6 F47G4.4
F52G3.1 F53B3.5 F54E4.3 F57A8.1 F57G12.1 F58H1.5 faxc-1 flcn-1 frm-2 ftt-2 gei-13 gldi-4 goa-1 gogo-1 grdn-1 ham-2 hbl-1 hlb-1 hmp-1 hmr-1 ifa-3 igcm-3 ina-1 inx-5 irx-1
jmjd-3.1 K01A2.4 K04B12.2 K09F5.6 K10C3.4 kal-1 ldb-1 let-19 let-526 lgl-1 lin-17 lrch-1 lron-11 M01B2.10 M03D4.4 madd-2 magu-2 magu-4 marc-4 mbk-2 mec-8 mel-11 mig-10 mig-15 miz-1
nab-1 ncam-1 ncx-3 nhr-25 nlr-1 nra-3 nsy-1 nsy-4 osg-1 pab-2 pat-9 pha-4 plx-2 pptr-1 pqn-73 pros-1 ptp-3 R03H10.2 R148.5 rgs-1 rhgf-2 rho-1 rig-1 sax-3 scd-1
sdn-1 set-19 shn-1 skr-21 smp-1 somi-1 sox-2 spc-1 sup-12 sup-37 syd-2 syd-9 syg-2 T02E9.5 T09B4.5 T14B1.1 T19C3.4 T19C4.1 T28F4.1 tag-278 tcl-2 tlp-1 tmc-2 toca-1 tol-1
tsp-17 ttbk-7 ttx-1 ttyh-1 unc-115 unc-129 unc-130 unc-5 unc-6 unc-62 unc-70 unc-84 vab-1 vab-23 vab-3 W03G11.4 W06H8.6 wrk-1 Y119C1B.10 Y64G10A.7 Y67D8C.9 zag-1 zfp-1 zig-10 ZK287.1

Gene set: P-body (GO:0000932)
